Organism: Homo sapiens
Source: Enrichr library HMDB Metabolites
Set type: enzymes and proteins linked to a metabolite
Resource: http://www.hmdb.ca/downloads

Genes (13):
AK1, AK2, AK4P3, AK5, AK7, NT5C, NT5C1A, NT5C1B, NT5C2, NT5C3A, NT5M, PNP, TYMP

Gene set: dAMP (HMDB00905)
